# Osteopenia

Organism: Homo sapiens
Source: Enrichr library GeDiPNet 2023
Set type: genes associated with a disease
Resource: http://gedipnet.bicnirrh.res.in/

Genes (223):
CLIP2, LHX4, NOTCH2, MBTPS2, CYP27A1, GTF2IRD1, ALPL, AVP, RSPRY1, DDOST, SRP54, TRPS1, BSCL2, PRLR, ANKRD11, DUSP6, PTPN11, WDR11, PEX6, FKBP10, MMP14, NUP107, PSMB8, P3H1, GCM2,
ANOS1, MGAT2, MLXIPL, HS6ST1, B3GAT3, SMPD1, COL1A2, CCDST, PHGDH, PLS3, IRX5, POU1F1, GLI2, COX4I2, ATP6V0A2, ADCY10, B4GALT7, FAT4, SLC20A2, FARSB, PDGFRB, DHCR7, PRKAR1A, FSHR, SLC7A7,
RNU4ATAC, DCAF17, HSD17B4, TBL2, POLR3A, KISS1, RNF125, EXT2, PPARG, USP9X, PROK2, FGF17, SGMS2, AFG3L2, PIGY, CAVIN1, PIGT, SKI, CDC73, NR5A1, RNF113A, HRAS, MMP1, FLG, COL7A1,
CYP2R1, GNRHR, ADAMTSL2, SLC20A1, SLC39A13, GC, SH3PXD2B, IARS2, PYCR1, GATA1, IGF1, LIFR, GNRH1, PSAP, ANTXR2, SMARCAL1, CAV1, BMP15, NAGA, TRPV6, FGF8, GFI1, TAC3, PMM2, NSMF,
FOS, MTAP, BAZ1B, DPM2, MMP2, GPAA1, STAT3, TCF4, TAPT1, CTC1, CRIPT, FGFR2, MAGEL2, PROKR2, ADAMTS2, PDE11A, SCARB2, KISS1R, ERCC2, LIMK1, ENG, SPRY4, TACR3, AIP, FBN2,
RFC2, TMEM67, LRP5, SLC39A8, KCNJ1, FKBP14, CCND1, AGPAT2, GPR35, GNPTAB, HESX1, GBA1, FGFR1, GNPAT, STN1, EED, SLC12A1, ATP7A, TAF1, GEMIN4, MRPS22, FUT8, FBN1, ELN, PRKACA,
SEC24D, CDH23, GNAS, OTX2, EIF2AK3, CHST3, PLOD2, COG1, ZMPSTE24, TONSL, ESR1, RPL11, PLEKHM1, DNAJC21, MECP2, CREB3L1, MEN1, KRAS, TMEM38B, RECQL4, MAFB, MPLKIP, SOX3, GTF2I, CRTAP,
NRAS, COL1A1, PSAT1, NPR2, LMNA, EXOC6B, SLC17A5, SLC5A6, ANO5, ALDH18A1, SERPINH1, PLOD3, GZF1, CHD7, UROS, PSMC3IP, SLC35A2, SMARCD2, PROP1, SPIDR, TCIRG1, XYLT2, BRAF, PHOSPHO1, TUBB6,
STAT1, ERCC3, GTF2E2, SBDS, ELANE, LRP2, KCNMA1, NSD1, PURA, MST1, HPGD, UNC80, P4HB, GORAB, ALG13, EFL1, CYP19A1, NHERF1, GTF2H5, PTH1R, SLC34A1, DCHS1, IFITM5
